Transcription factor: NR0B1 (nuclear receptor subfamily 0 group B member 1)
Species: Homo sapiens
Database: ChEA3 tissue library, pancreas
Content: genes co-expressed with the factor in samples of this tissue

Co-expressed genes (300):
DUSP26, TBCC, RUNDC3A, BEX1, UCHL1, STBD1, TERF2IP, OLFM1, SEC11C, INS, PKIB, PEBP1, BEX2, UBE2QL1, SYT5, SNCB, ATP6V1G1, TMEM59, HMGCLL1, NKX6-1, MTCL3, INS-IGF2, BTG3, INSYN1, CFAP36,
FAM174A, RRAGD, CNRIP1, BEX4, ADCYAP1, AC010980.2, TCEAL3, SLC25A4, SVIP, NUDT9, C18orf32, NPM2, DNAJB9, ACTL6B, SIL1, RASD1, TCEAL6, TAGLN3, DYNC1I1, TPPP3, SPTBN4, GDAP1L1, DNAJC12, NKX2-2, TMEM196,
CAMK2B, SSR4, TUSC1, SLC22A17, HOPX, RNF130, SCGN, LRRC10B, CHST8, MAPK8IP2, TM2D3, MTUS2, KCNK12, ATP6V0B, ABCA5, KCNJ11, SAYSD1, MAGEH1, RP3-403A15.5, ICA1L, GCK, RPH3AL, SELENOK, SERTAD4BP, SST,
ATP6V0E2, FBXO9, ID4, PTPRN, CAMKK1, SMIM29, CABP7, CEP15, CFAP95, EID1, ELAVL4, PLPP5, MAN1C1, UNC50, RPS19BP1, ARG2, RGS9, CAND2, RETREG1, CD99, DHRS7, WNT4, THAP7, TMED3, RP11-61L23.2,
CRMP1, TPD52, ANKRD65, TVP23B, ZCCHC18, SARAF, CDC37L1, LRPAP1, NDRG4, ERLEC1, BEX5, DACH2, CHMP1B, NLRP1, SGCE, SLCO5A1, ATP6V1H, FAM222A, SPAG16, MICU3, MAFA, RTBDN, CIRBP, CFC1, RP11-111F5.5,
KCNH2, LHFPL4, MNX1, ZMAT5, TCEAL2, CLGN, RAB2A, SGSM1, PRRT3, SYBU, GALNT8, EIF1, IER3IP1, PELO, SLC35G2, PEMT, CD63, RAB39B, TXNDC15, ABCG1, ZFAND2B, DCTN3, ZNF821, STX1A, OCIAD1,
PON3, DMRTC1B, FAM229B, ARHGAP44, SCG5, NAP1L5, LRFN2, SLC2A13, SURF2, DYNLT3, KIAA0408, TMEM132D, APOBEC2, CPEB4, FMN2, COX7A1, TTC32, PCSK1N, TUSC3, SLC12A5, PACRG, SAMD11, BORCS7, P4HTM, GJD2,
SMPD1, QPCT, MXRA7, RIMKLA, RIPPLY2, FBLL1, NEU1, SBDS, MEAF6, RP11-738O11.13, JAKMIP1, VPS37A, PELI3, MAPRE3, MPP2, TUNAR, DDX25, ATP5PD, PNMA2, SLC3A2, COQ10B, TOLLIP, TMX4, NOL4, FAM174B,
SNAP25, NDUFA5, ACP3, CYP2U1, RGS17, SLC9D1, DIP2C, RIC3, SCG3, FANCF, ANXA7, GDAP1, PGBD5, DDX24, CTNNA2, TTC8, TMEM179, SERGEF, APBB1, KCNK3, CPLX2, GPRASP1, GNG4, ATP5F1E, ISL1,
BSPRY, TBC1D4, NAT16, SEC61B, GRM4, PALS2, A1BG, SUSD4, CALM1, VWDE, GPRIN1, SPCS1, TMEM17, NUCB2, MRPL42, ARPP19, LMO1, KLHDC2, PEX2, SEC22C, PRR18, PKIG, MAPK8IP1, NAP1L2, SNRPN,
SCOC, FUNDC2, ATRNL1, KCNMB2, CADM1, ZNF540, TEF, FFAR1, MYDGF, NAP1L3, STMN2, RUFY3, NGRN, NKAPL, SPTB, SIX2, CAMLG, EIF1B, LRRC24, OTULINL, SH3GL2, SHISAL2B, ATRAID, ICA1, B3GNT8,
RFPL2, KNDC1, SYT4, TSHZ1, UBL3, MOAP1, SELENOT, CRB3, KRT10, NKIRAS1, ARMCX1, CBLN4, ZSCAN18, RABAC1, RXYLT1, CNGA3, LIN7B, AMER3, BARHL1, DEPP1, ISCU, PNPLA4, CPEB3, SLC35B1, PITHD1
